Organism: Mus musculus
Source: miEAA, NPInter mature

microRNAs (2):
- mmu-miR-673-3p
- mmu-miR-1193-3p

microRNA set: Zfp827
